Set: GOBP_BENZENE_CONTAINING_COMPOUND_METABOLIC_PROCESS
Species: Homo sapiens
Database: MSigDB 2026.2.Hs, GO biological process
Description: benzene-containing compound metabolic process
Exact source: GO:0042537

Members (10):
- ACAA1 (acetyl-CoA acyltransferase 1)
- ACSM1 (acyl-CoA synthetase medium chain family member 1)
- CYP2E1 (cytochrome P450 family 2 subfamily E member 1)
- CYP4B1 (cytochrome P450 family 4 subfamily B member 1)
- EPHX2 (epoxide hydrolase 2)
- FAH (fumarylacetoacetate hydrolase)
- GSTM1 (glutathione S-transferase mu 1)
- GSTM2 (glutathione S-transferase mu 2)
- GSTM3 (glutathione S-transferase mu 3)
- SRD5A2 (steroid 5 alpha-reductase 2)
